Compound: INDOMETHACIN
Species: Homo sapiens
Database: DGIdb

Targets (38):
- BDNF (brain derived neurotrophic factor): NCI
- PTGES (prostaglandin E synthase): DTC
- STAT6 (signal transducer and activator of transcription 6): NCI
- CYP2C9 (cytochrome P450 family 2 subfamily C member 9): DTC
- ADM (adrenomedullin): NCI
- SLC46A1 (solute carrier family 46 member 1): inhibitor; GuideToPharmacology
- CYP2D6 (cytochrome P450 family 2 subfamily D member 6 (gene/pseudogene)): DTC
- PTGS1 (prostaglandin-endoperoxide synthase 1): inhibitor; ChEMBL, DTC, GuideToPharmacology, TEND
- PPARG (peroxisome proliferator activated receptor gamma): agonist; GuideToPharmacology
- SLC2A4 (solute carrier family 2 member 4): NCI
- TRPV1 (transient receptor potential cation channel subfamily V member 1): NCI
- AKR1C3 (aldo-keto reductase family 1 member C3): DTC
- SAG (S-antigen visual arrestin): NCI
- CYP3A4 (cytochrome P450 family 3 subfamily A member 4): DTC
- MYC (MYC proto-oncogene, bHLH transcription factor): NCI
- NFE2L2 (NFE2 like bZIP transcription factor 2): NCI
- KCNQ1 (potassium voltage-gated channel subfamily Q member 1): TdgClinicalTrial
- AFP (alpha fetoprotein): NCI
- FST (follistatin): NCI
- TH (tyrosine hydroxylase): NCI
- FCGR3B (Fc gamma receptor IIIb): NCI
- CYP2C19 (cytochrome P450 family 2 subfamily C member 19): DTC, PharmGKB
- DDIT3 (DNA damage inducible transcript 3): NCI
- PTGDR2 (prostaglandin D2 receptor 2): agonist; GuideToPharmacology
- BIRC5 (baculoviral IAP repeat containing 5): NCI
- FGF2 (fibroblast growth factor 2): NCI
- ACE (angiotensin I converting enzyme): NCI
- ITGB2 (integrin subunit beta 2): NCI
- PTGS2 (prostaglandin-endoperoxide synthase 2): inhibitor; ChEMBL, DTC, GuideToPharmacology, PharmGKB, TEND, TTD
- KCNE1 (potassium voltage-gated channel subfamily E regulatory subunit 1): TdgClinicalTrial
- TYMS (thymidylate synthetase): NCI
- CYP1A2 (cytochrome P450 family 1 subfamily A member 2): DTC
- GGT1 (gamma-glutamyltransferase 1): NCI
- ENO2 (enolase 2): NCI
- FCGR3A (Fc gamma receptor IIIa): NCI
- CD86 (CD86 molecule): NCI
- ABCC1 (ATP binding cassette subfamily C member 1 (ABCC1 blood group)): DTC
- AGTR1 (angiotensin II receptor type 1): NCI
